Organism: Homo sapiens
Source: Harmonizome dataset DisGeNET Gene-Disease Associations
Set type: disease
Association: gene-disease associations curated from genetic association studies
Measurement: genetic association by data aggregation from genome-wide association and other genetic association studies

Genes (30):
- EGFR (epidermal growth factor receptor)
- RTN4 (reticulon 4)
- ERBB3 (erb-b2 receptor tyrosine kinase 3)
- PIK3CG (phosphatidylinositol-4,5-bisphosphate 3-kinase catalytic subunit gamma)
- SHOX (SHOX homeobox)
- ESR1 (estrogen receptor 1)
- CCN1 (cellular communication network factor 1)
- INSR (insulin receptor)
- PIK3CD (phosphatidylinositol-4,5-bisphosphate 3-kinase catalytic subunit delta)
- PRL (prolactin)
- S100B (S100 calcium binding protein B)
- SLC39A6 (solute carrier family 39 member 6)
- ZFYVE9 (zinc finger FYVE-type containing 9)
- PIK3CB (phosphatidylinositol-4,5-bisphosphate 3-kinase catalytic subunit beta)
- NEDD9 (neural precursor cell expressed, developmentally down-regulated 9)
- BCAR3 (BCAR3 adaptor protein, NSP family member)
- CCDC170 (coiled-coil domain containing 170)
- GPER1 (G protein-coupled estrogen receptor 1)
- RTN1 (reticulon 1)
- S100A1 (S100 calcium binding protein A1)
- SPECC1 (sperm antigen with calponin homology and coiled-coil domains 1)
- TFF3 (trefoil factor 3)
- BCL2 (BCL2 apoptosis regulator)
- TMEM59 (transmembrane protein 59)
- BCAR1 (BCAR1 scaffold protein, Cas family member)
- PIK3CA (phosphatidylinositol-4,5-bisphosphate 3-kinase catalytic subunit alpha)
- FOXM1 (forkhead box M1)
- AR (androgen receptor)
- ERBB2 (erb-b2 receptor tyrosine kinase 2)
- CDC42 (cell division cycle 42)

Gene set: Estrogen Resistance
Link: https://www.disgenet.org/browser/0/1/0/C3809250
